# embryonic thorax

Organism: Drosophila melanogaster
Source: FlyBase phenotype annotations (phenotypic class, or the anatomical structure affected)

Any thorax of the embryo.

Genes whose perturbation gives this phenotype (21):
- Asx (Additional sex combs): Asx<unspecified>
- bcd (bicoid): bcd<6> (maternal effect); bcd<6> PMID:7801127; bcd<6> PMID:28305978; 1 more
- BicD (Bicaudal D): BicD<2> PMID:3383245; BicD<1> PMID:3383245
- dpp (decapentaplegic): dpp<hr56> PMID:8852848; dpp<hr92> PMID:8852848; dpp<H91> PMID:8852848; 3 more
- E2f1 (E2F transcription factor 1): E2f1<07172> PMID:15580266
- exd (extradenticle): exd<1> (ventral) PMID:1976570
- exu (exuperantia): exu<1>
- ftz (fushi tarazu): ftz<Ual2> PMID:2876778; ftz<hs.PS>; ftz<Ual3> PMID:2876778
- ftz-f1 (ftz transcription factor 1): ftz-f1<3443> (dorsal) PMID:15454535
- fu (fused): fu<38> (germline clone) PMID:3803719; fu<39> (germline clone) PMID:3803719
- hth (homothorax): hth<100-1> (ectopic) PMID:16778079; hth<Meis1-P2> PMID:16778079
- krk (krake): krk<2L-333-27> (germline clone, maternal effect)
- l(3)18304: l(3)18304<18304> (germline clone, maternal effect)
- mira (miranda): mira<Δ103.αTub67C.mGFP6> PMID:16905128; mira<αTub67C.mGFP6> PMID:16905128
- nanos (nanos): nanos<bcd.3UTR> (anterior) PMID:8087852
- osk (oskar): osk<+t8> PMID:1516136
- pho (pleiohomeotic): pho<cv> (maternal effect) PMID:8313991
- Psc (Posterior sex combs): Psc<1>
- rho (rhomboid): rho<5> PMID:2110920
- spen (split ends): spen<poc231> PMID:9310327
- ttf (tintenfisch): ttf<2L-396-40> (germline clone, maternal effect)

Further genes annotated to more specific terms (92):
18w, Abd-B::Dfd, ago, Antp, Antp::Ubx, ap, ben, brat, brm, Brr2, CadN, Cap-D2, cas, CCKLR-17D1, CCKLR-17D3, ct, Ctr9, CycE, CycT, dap, Dbx, Dfd, dimm, dome, Egfr,
en, esc, eve, eya, fru, futsch, gbb, gcm, glu, Gr43a, Gr64a, grh, gt, hb, hh, hiw, ind, insc, kis, kn, Kr, kuz, lbe, lush, lwr,
Mad, mop, mute, N, nab, neur, Notum, Nup358, Pc, Pcl, pea, Pka-R1, PlexB, Poxn, Prp8, Pten, Rcc1, RNaseZ, robo1, Sce, Scm, Scr, Sema2a, seq, sli,
sn, spdo, sqz, Stat92E, sti, Surf6, Svip, svp, tin, tor, tsh, Ubx, upd1, upd3, wit, Wnt5, wor

Identifier: FBbt:00000166
Parent terms: is a thorax; is a embryonic tagma
Child terms with annotated genes: embryonic thoracic segment (34); embryonic nervous system of thorax (74)
